# ZNF737 (zinc finger protein 737)

Organism: Homo sapiens
Source: ChEA3 tissue library, other lower GI
Content: genes co-expressed with the factor in samples of this tissue

Co-expressed genes (300):
ZNF626, ALG10B, ZNF253, ZNF680, KRR1P1, ZNF254, ZNF43, PUS7L, ASB4, FAM185BP, RUFY2, ZNF493, SCAF11, GGNBP1, AC007000.10, OR11A1, ZNF37BP, EFCAB13, ZNF441, PTPN4, ZPBP2, LECT2, ZNF37A, KATNBL1, N4BP2L2,
ANGEL2, CBR4, ZMYM2, ZFYVE16, TRIM33, ZNF93, KCNV1, RP11-255H23.2, TEX35, PHIP, CDH12P2, VNN3P, AL596220.1, RGR, AACSP1, TPRXL, DGKH, SMC6, PRKAA2, CARF, TECRL, ZNF107, PDE6C, DELEC1, CEP85L,
ZNF721, HOOK3, SPRY3, G2E3, CCDC66, RFX3, RP11-437B10.1, BNIP3P26, HACE1, ZNF736, HIBCH, PGBD2, BNIP3P40, TAS2R20, ZNF280D, AC000367.1, RP1-224A6.8, SLF2, EFCAB7, PIAS2, ZNF85, BMPR1B, ZNF572, PPP4R2, CTD-2062A1.2,
CHML, INSL4, GPR137C, ATRX, ICE2, RP11-749H20.3, BRWD1, RBAK, ZNF510, TAS2R14, USP37, PPM1L, DHX36, PRORP, PCNX4, SPATA31G1, GCSAML, CTDSPL2, ZNF708, CAPS2, RAD54B, ZNF84, FSD1L, KANSL1L, ZNF678,
MPHOSPH9, AEBP2, CHORDC1, NRG4, ZBTB41, PFN1P2, RP11-522B15.6, AC026348.1, TOGARAM1, ZNF780A, SUV39H2, ZNF780B, TYW5, RP11-995C19.2, CEP70, ADAM22, DNAJB14, FZD3, DYNAP, PTBP2, CPN2, ZNF480, ZNF638, ZMYM5, ZNF782,
PHC3, MTAP, PTAR1, ORC2, TASOR, ZNF17, RP11-313J2.1, WFDC11, ZNF197, ZNF709, EIF4E, ZKSCAN1, ZNF470, NUDT13, TAS2R19, PPIP5K2, KLHL7, KLHL28, TRIM23, RNF138, RANBP2, ZNF117, RP1-290F12.3, HTRA4, GPR180,
WDR35, CFAP69, MON2, CEP83, TMC2, ATAD2B, PCDHB12, BNIP3P17, KRABD5, ZNF568, CUL5, WDR5B, ZBTB37, OXR1, TMTC3, ZBED8, ZNF654, RPS4XP5, TRIM13, BCLAF1, CEP43, CLHC1, NKTR, LMBR1, NSD3,
OTUD6B, CNOT7, RP11-47I22.4, IKZF2, TMEM260, TRNT1, BNIP3P39, SPATA6, ATR, CLK4, DZIP3, WHAMMP2, RP11-271K11.5, E2F5, RBM12B, ZNF699, KLF8, SOX5, TRAPPC3L, LHFPL5, POC1B, RUFY3, PAN3, MRE11, ZMYM1,
ZNF443, GTPBP10, MRPL42, AMD1, REST, TAS2R64P, SP4, RBM26, HECTD2, APLF, SNRPGP4, USP45, BNIP3P10, ZNF354C, RP11-526D8.11, CHIC1, PCM1, PHF6, IQCF3, PABPC4L, BTBD8, MTX3, RP11-64D22.1, B3GAT1, AKAP11,
SMC5, ETAA1, SAMD3, ZNF195, ZNF207, INTS2, TIA1, SFPQ, RP11-210N13.1, NXNL2, FANCM, TSNAX-DISC1, UGGT2, SMARCAD1, DPY19L1P1, DPY19L2P1, ZNF624, EEF1AKMT2, SLC25A40, RP11-586E1.1, CASD1, MTMR7, AP000866.1, ZNF420, ZNF100,
REPS2, TRAPPC6B, CLOCK, MYSM1, GLYAT, TIGD7, RP11-474D14.2, RC3H1, AC073052.1, ZNF24, MTBP, RP11-219A15.1, THOC1, ZBTB44, PAPOLA, SMAD5, APPL1, LTN1, FAM120C, PIBF1, MARCHF7, DDHD1, ZNF33A, ZNF92, NPIPB9,
MICU3, PAPOLG, IFT80, MATR3, TRPS1, UBN2, CTD-2245F17.3, RP11-568G11.4, RP11-613F22.6, RICTOR, MAP3K1, NEMP2, CRYZP1, CPSF6, SLFN12, FAM169A, HAUS6, XPO1, EED, LDHAL6CP, TCAIM, RP11-192M23.1, TIMM9P2, TPH2, PCMTD1
